kif13a
Homo sapiens, Harmonizome dataset GeneRIF Biological Term Annotations

kinesin family member 13A. This gene encodes a member of the kinesin family of microtubule-based motor proteins that function in the positioning of endosomes. This family member can direct mannose-6-phosphate receptor-containing vesicles from the trans-Golgi network to the plasma membrane, and it is necessary for the steady-state distribution of late endosomes/lysosomes. It is also required for the translocation of FYVE-CENT and TTC19 from the centrosome to the midbody during cytokinesis, and it plays a role in melanosome maturation. Alternative splicing of this gene results in multiple transcript variants. [provided by RefSeq, Aug 2011] (NCBI Entrez Gene Database, 63971)

Set type: biological term
Association: gene-biological term associations from literature-supported statements describing functions of genes
Measurement: association by literature curation

Genes (3):
- JUN (Jun proto-oncogene, AP-1 transcription factor subunit)
- ZFYVE26 (zinc finger FYVE-type containing 26)
- KIF13A (kinesin family member 13A)
